# Mcrs1 (microspherule protein 1)

Organism: Mus musculus
Source: TFLink, small- and large-scale evidence

Targets (3121):
1500011B03Rik 1700010I14Rik 1700019A02Rik 1700028K03Rik 1700102P08Rik 2010315B03Rik 2210016L21Rik 2210418O10Rik 2310009B15Rik 2410002F23Rik 2510039O18Rik 2610021A01Rik 4930550C14Rik 4930558K02Rik 4933408J17Rik 6430550D23Rik 9030612E09Rik A430033K04Rik A4galt A730049H05Rik A830005F24Rik Aaas Aamp Aar2 Aars2
Aasdh Abca5 Abca8b Abcb1b Abcb4 Abcb7 Abcc1 Abcc4 Abcd4 Abcf1 Abcg2 Abcg5 Abcg8 Abhd10 Abhd13 Abhd18 Abhd4 Abhd5 Abl1 Abo Abr Abraxas1 Abraxas2 Abt1 Abtb1
Acaa2 Acad10 Acad12 Acad8 Acad9 Acadm Acads Acadvl Acat1 Acbd3 Acbd5 Accs Acer2 Acin1 Aco2 Acot13 Acox3 Acp1 Acsf3 Acsl3 Actl6b Actr6 Acy3 Adad2 Adam19
Adam30 Adam32 Adamts10 Adar Adat1 Adat3 Adck1 Adck5 Adcy3 Adgb Adgrb1 Adgrl1 Adprhl1 Adrb2 Adrm1 Afap1 Afdn Aff1 Agbl3 Agk Agps Agtpbp1 Agtrap Ahi1 Ahsa2
Aim2 Aimp1 Aip Aire Ak3 Ak9 Akap7 Akap8l Akr1b1 Akr1c19 Akt3 Alas1 Aldh1a2 Aldh4a1 Aldh7a1 Aldoa Aldoc Alg1 Alg12 Alg13 Alg3 Alg8 Alg9 Alkal1 Alkbh3
Alkbh4 Alkbh7 Als2 Amacr Amd1 Amdhd2 Amph Anapc4 Angpt2 Ankfy1 Ankle2 Ankrd17 Ankrd24 Ankrd37 Ankrd40 Ankrd46 Ankrd6 Anks1b Ap1ar Ap1b1 Ap2a1 Ap3d1 Ap3m2 Ap3s2 Ap4e1
Ap5z1 Apbb3 Apeh Apex1 Apip Apmap Apod Appl2 Aqr Araf Arap1 Arb2a Arel1 Arfgap1 Arfgef2 Arfgef3 Arfip1 Arhgap18 Arhgap19 Arhgap22 Arhgef1 Arhgef11 Arhgef28 Arhgef39 Arhgef7
Arid1a Arid4a Arl13b Arl14ep Arl3 Arl5b Arl6ip1 Arl6ip4 Arl8b Armc10 Armc2 Armc8 Armcx2 Armcx5 Arnt Arpc1a Arpc3 Arpc5l Arpin Arsa Art5 Arvcf Arxes1 Arxes2 Asb3
Asb7 Ascl4 Asic1 Asic3 Asl Asns Asnsd1 Aspm Aste1 Asxl3 Atad5 Atf6 Atg14 Atg16l1 Atg2a Atg4c Atg4d Atg5 Atg7 Atg9b Atosb Atp1b3 Atp2a3 Atp2b4 Atp5f1d
Atp5f1e Atp5mf Atp5mj Atp5mk Atp5pb Atp5po Atp6v0a2 Atp6v0b Atp6v0c Atp6v0e Atp6v0e2 Atp6v1c1 Atp6v1g2 Atp6v1h Atp7a Atp8a2 Atp8b5 Atrip Atxn3 Atxn7l1 Atxn7l3b AU041133 Auh Aunip Auts2
Avl9 Azi2 B230217C12Rik B3galt6 B3gat3 B4galt7 Bag6 Banp Bap1 Bbs1 Bbs10 Bbs12 Bbs4 Bbs5 Bbs7 Bbs9 BC025920 Bcas1 Bcas2 Bcat2 Bche Bcl10 Bcl2 Bcl2l13 Bcl2l2
Bdnf Bend5 Bet1 Bet1l Bfsp1 Bicd2 Bicdl1 Bin2 Bin3 Birc7 Bloc1s5 Bltp3a Bltp3b Blvra Bmi1 Bmpr1b Bms1 Bnip1 Bod1 Bod1l Borcs5 Borcs7 Bpnt1 Bpnt2 Brap
Brca1 Brca2 Brcc3 Brd10 Brdt Brf2 Bri3 Brk1 Brms1 Brwd3 Bsdc1 Bst1 Btbd18 Btbd2 Btbd8 Btf3 Bud13 C1d C1qbp Ca13 Ca2 Caap1 Cacna2d2 Cacng2 Cacybp
Cadm2 Cage1 Calm1 Calm2 Calm3 Camk2g Caprin2 Capsl Capza1 Capza2 Carnmt1 Casz1 Cat Catspere2 Cbarp Cbfa2t2 Cblc Cbr1 Cbx5 Ccar2 Ccdc107 Ccdc122 Ccdc13 Ccdc134 Ccdc159
Ccdc160 Ccdc163 Ccdc17 Ccdc172 Ccdc174 Ccdc181 Ccdc184 Ccdc34 Ccdc39 Ccdc50 Ccdc61 Ccdc62 Ccdc66 Ccdc71 Ccdc73 Ccdc86 Ccdc9 Ccdc92b Ccm2 Ccm2l Ccn2 Ccnb1 Ccnb2 Ccnc Ccndbp1
Ccnh Ccnk Cct8 Cd34 Cdadc1 Cdc25b Cdc37 Cdc40 Cdc45 Cdc50a Cdca5 Cdh2 Cdk10 Cdk2ap1 Cdk5rap1 Cdk5rap2 Cdk5rap3 Cdk8 Cdkal1 Cdkn2d Cdkn3 Cdpf1 Cebpz Cebpzos Celf1
Celf3 Celf6 Celsr3 Cenatac Cenpe Cenph Cenpi Cenpk Cenpp Cenps Cenpw Cep104 Cep126 Cep128 Cep135 Cep152 Cep162 Cep295 Cep41 Cep57 Cep78 Cep85 Cetn2 Cetn4 Cfap126
Cfap144 Cfap20 Cfap20dc Cfap210 Cfap221 Cfap251 Cfap44 Cfap52 Cfap53 Cfap57 Cfap61 Cfap69 Cflar Cgref1 Chaf1b Chchd1 Chchd2 Chchd3 Chchd6 Chd1l Chd2 Chd8 Chka Chm Chmp1a
Chn1 Chordc1 Chpf2 Chpt1 Chrna9 Chrnb4 Chst10 Chst12 Chst7 Chuk Churc1 Ciao3 Ciapin1 Cib1 Cib2 Cibar1 Cilk1 Cinp Cipc Cklf Clasrp Clcc1 Clcn7 Cldnd1 Clec16a
Clgn Clip1 Clk2 Clpb Clxn Cmas Cmc4 Cmklr1 Cmtr1 Cmtr2 CN725425 Cnnm4 Cnot11 Cnot4 Cnppd1 Cnpy3 Cnpy4 Cnrip1 Cntd1 Cntln Cntnap2 Cntrl Coa3 Coa7 Cog2
Cog4 Cog5 Cog6 Cog7 Coil Commd10 Commd2 Commd4 Commd9 Copb1 Copb2 Copg1 Cops2 Cops5 Cops7b Cops8 Cops9 Copz1 Coq10b Coq2 Coq5 Coq6 Coq7 Coq9 Coro1b
Coro2b Cox10 Cox15 Cox16 Cox17 Cox18 Cox19 Cox5a Cox5b Cox5b-ps Cox6c Cox7a2 Cox7a2l Cox7c Cpap Cpe Cpne3 Cpq Cpsf1 Cpsf3 Cpsf7 Cpt2 Cptp Cpz Cr1l
Cr2 Cradd Crb2 Crbn Crcp Creld2 Crkl Crlf2 Crnkl1 Crot Crtc3 Crybg1 Csk Csnk1e Cspp1 Csrnp3 Csrp1 Cst3 Cstad Cstf2 Ctbs Ctdnep1 Ctnna3 Ctnnb1 Ctnnd1
Ctns Ctr9 Ctsb Ctsd Cttn Ctu1 Ctu2 Cul3 Cul4a Cul4b Cul9 Cutc Cux1 Cwc15 Cwc22 Cwc25 Cwf19l1 Cxxc1 Cyb561d1 Cyb561d2 Cyb5r2 Cyb5r4 Cybc1 Cyc1 Cyct
Cyp1b1 Cyp2s1 Cyp4f16 Cyp4f39 Cyp4v3 Cyp4x1 Cyp7b1 Cyren Cyth3 D17H6S53E D8Ertd738e Dab2 Dab2ip Dapk3 Dbt Dcakd Dclre1c Dcp1a Dctn1 Dctn3 Dctpp1 Dcun1d4 Dcxr Ddb1 Ddc
Ddias Ddt Ddx18 Ddx19a Ddx19b Ddx23 Ddx25 Ddx4 Ddx46 Ddx47 Ddx51 Ddx52 Ddx54 Ddx55 Decr1 Decr2 Dele1 Dennd10 Dennd2a Dennd5a Dennd6a Dennd6b Depdc1a Deptor Dera
Derl1 Derl2 Derl3 Des Desi1 Dffa Dffb Dgat1 Dgkb Dguok Dhcr7 Dhdds Dhdh Dhrs1 Dhx16 Dhx30 Dhx34 Dhx36 Dhx37 Diablo Dip2a Dip2b Dipk1b Disp1 Disp2
Dll3 Dmac1 Dmac2 Dmac2l Dmwd Dna2 Dnaaf11 Dnaaf4 Dnah7a Dnai2 Dnai3 Dnai7 Dnaja3 Dnajb12 Dnajb2 Dnajb3 Dnajb4 Dnajc11 Dnajc12 Dnajc14 Dnajc18 Dnajc19 Dnajc24 Dnajc25 Dnajc8
Dnajc9 Dnal4 Dnph1 Dnttip1 Dnttip2 Dock11 Dock6 Dock8 Dohh Dolk Dolpp1 Donson Dot1l Dph1 Dph2 Dph5 Dpm2 Dpm3 Dpp4 Dpp6 Dpp7 Dpp8 Dpp9 Dpy19l4 Dpysl2
Dram1 Drc1 Drc10 Drg2 Drosha Dtd2 Dtymk Dus2 Dus4l Dusp12 Dut Dux Dxo Dync1i2 Dync2h1 Dync2li1 Dynlrb2 Dynlt1 Dyrk1b Dysf Dzank1 E030030I06Rik E130116L18Rik E2f5 E4f1
Eaf1 Eaf2 Eapp Ebna1bp2 Ecd Ece2 Ech1 Eci1 Eci2 Edc4 Edem2 Edrf1 Eef1a1 Eef1a2 Eef1akmt2 Eef1akmt4 Efcab14 Efcab7 Efhc1 Efhd2 Egf Ehd3 Eif1 Eif1a Eif2ak4
Eif2b1 Eif2d Eif2s3x Eif2s3y Eif3e Eif3f Eif3g Eif3h Eif3i Eif4a1 Eif4a2 Eif6 Elac1 Elf1 Elob Elof1 Elovl2 Elovl6 Elp2 Elp3 Elp5 Emc2 Emc3 Emc4 Emc7
Eme2 Eml2 Emp2 Engase Enkur Enpp4 Enpp5 Entr1 Eogt Ep300 Ep400 Epc1 Epg5 Ephb6 Ephx1 Epm2aip1 Epn1 Eprs1 Eral1 Ercc1 Ercc2 Ercc4 Ercc6l2 Ercc8 Ergic3
Eri2 Eri3 Erich5 Erich6 Erlec1 Ermard Ermardl1 Ermardl2 Esd Esrra Ess2 Etfa Etfbkmt Etfdh Etfrf1 Ets1 Evc2 Ewsr1 Exo1 Exo5 Exoc1 Exoc2 Exoc3 Exoc4 Exoc6
Exoc6b Exog Exosc4 Exosc7 Exosc9 Eya1 Eya3 F8 Faah Faap100 Fadd Fads1 Faf2 Fahd2a Fam110a Fam120b Fam124b Fam133b Fam135a Fam149b Fam161b Fam168b Fam169a Fam171a1 Fam174a
Fam193b Fam204a Fam20b Fam229b Fam241b Fam3a Fam3c Fam50a Fam53b Fam76a Fam89a Fam8a1 Fam91a1 Fam98a Fam98b Fan1 Fancd2 Fancl Farp2 Fars2 Fastk Fastkd2 Fastkd5 Fbrsl1 Fbxl13
Fbxl18 Fbxl2 Fbxl5 Fbxo16 Fbxo28 Fbxo34 Fbxo47 Fbxo48 Fbxo9 Fbxw17 Fbxw8 Fcf1 Fcsk Fdx1 Fdxacb1 Fech Fer Fez1 Fgd4 Fh1 Fibp Ficd Fignl1 Filip1l Fimp1
Fitm2 Fkbp14 Fkbp15 Fkbp2 Fkbp6 Fkbp9 Fkbpl Fkrp Fktn Flot1 Flywch1 Fmc1 Fmnl1 Fmo5 Fndc11 Fndc3a Fndc3b Fntb Focad Fpgt Fra10ac1 Frmd3 Frmd4b Frs2 Frs3
Fry Fscn1 Fsd1l Fst Fundc1 Fundc2 Fuom Fyttd1 Fzd6 Gabarap Gale Galk2 Galnt11 Galnt7 Galnt9 Ganab Garin1a Gatad1 Gatb Gatc Gatd1 Gatd3a Gbe1 Gbf1 Gbp9
Gcc1 Gcc2 Gclm Gdap2 Gdf9 Gdi1 Gdi2 Gdpd4 Gdpgp1 Gemin2 Gfer Gfm1 Ggact Ggcx Ggt7 Ghitm Gin1 Ginm1 Gins1 Gjc1 Gk5 Glb1l Gle1 Glmn Glmp
Glt8d2 Gm10778 Gm10941 Gm11042 Gm11116 Gm14322 Gm14326 Gm14393 Gm20390 Gm20422 Gm20431 Gm20458 Gm20503 Gm20521 Gm20604 Gm20661 Gm20695 Gm20715 Gm21411 Gm2381 Gm26965 Gm28044 Gm28051 Gm29394 Gm29427
Gm3336 Gm3411 Gm3468 Gm3604 Gm42791 Gm44503 Gm5447 Gm5468 Gm5475 Gm6871 Gm8206 Gm973 Gm9949 Gm9958 Gmeb1 Gmeb2 Gmfb Gmfg Gmppa Gmppb Gnas Gng10 Gnl2 Golga1 Golga3
Golga4 Golga5 Golim4 Golph3l Gon4l Gon7 Gorasp1 Gpatch1 Gpatch11 Gpatch2 Gpatch2l Gpatch3 Gpatch4 Gpbp1 Gphr Gpn1 Gpr107 Gpr153 Gpr176 Gpr19 Gpr63 Gprasp1 Gramd2b Grin1 Gripap1
Grn Grwd1 Gsap Gsdme Gsn Gspt2 Gss Gstm4 Gsto2 Gstp1 Gtf2a1 Gtf2a2 Gtf2b Gtf2f2 Gtf2h2 Gtf2h3 Gtf2h4 Gtf2h5 Gtf2i Gtf3c3 Gtf3c5 Gtpbp10 Gtpbp6 Gyg1 Gys1
H1f1 H4c1 Habp4 Hacd2 Hacd4 Hace1 Hat1 Haus2 Haus5 Haus7 Hbp1 Hbs1l Hccs Hcfc1r1 Hdac10 Hdac8 Hddc2 Hddc3 Hdgfl2 Hdhd2 Heatr5a Hecw2 Helq Hemk1 Hemk2
Hepacam2 Herc2 Herc3 Herc6 Hes6 Hexa Hgs Hhat Hic2 Higd1a Hint2 Hint3 Hirip3 Hk1 Hmbs Hmgb1 Hmgxb3 Hmgxb4 Hmox1 Hmox2 Hnrnph1 Homer2 Homer3 Hook1 Hormad2
Hoxa4 Hps1 Hps3 Hps4 Hs2st1 Hsd17b4 Hsf2bp Hsf5 Hsp90ab1 Hspa1b Hspa5 Hspa8 Hspbap1 Htatsf1 Htr1f Hus1 Hus1b Hvcn1 Hydin Iah1 Ice2 Icmt Idh3b Idh3g Idi1
Ido2 Ier3ip1 Iffo1 Ifit2 Ifngr1 Ift172 Ift22 Ift46 Ift52 Ift54 Ift70b Iftap Igf2r Ighmbp2 Igsf10 Igsf3 Ik Ikbkg Ikzf2 Il17re Il1r2 Il31 Il7 Ilf2 Ilk
Impa1 Impact Impdh1 Impdh2 Inf2 Ing1 Ing5 Inhca Ino80b Ino80d Ino80e Inpp1 Inpp4a Inpp5b Inpp5e Insr Insyn1 Ints1 Ints11 Ints4 Ints5 Intu Iqcc Iqcg Iqgap1
Iqsec1 Irak1 Irak4 Irf8 Irgq Irx2 Isca2 Iscu Isg20l2 Isoc1 Isy1 Itch Itga2b Itgb1bp1 Itgb3bp Itpa Itsn1 Ivd Jam3 Jpt2 Jup Kank1 Kat8 Katna1 Katnb1
Katnbl1 Kazald1 Kbtbd4 Kbtbd6 Kbtbd8 Kcna3 Kcnd3 Kcnip1 Kcnj10 Kctd10 Kctd13 Kctd3 Kctd5 Kdm3a Kdm4d Kdm5b Kdm5c Kiaa0895 Kif15 Kif16b Kif21b Kif22 Kif2c Kif5c Kif7
Kifap3 Kifc1 Kifc2 Kifc3 Kifc5b Kiss1r Klc2 Klf11 Klhdc1 Klhdc2 Klhdc4 Klhdc8b Klhl12 Klhl20 Klhl32 Klhl36 Klhl7 Klhl9 Kmt5c Knstrn Kntc1 Kptn Kri1 Krr1 Krt16
Kti12 L2hgdh L3mbtl2 Lacc1 Lag3 Lama3 Lamtor5 Lancl1 Large2 Larp7 Lars1 Lars2 Las1l Lca5 Lck Lcmt2 Ldah Letmd1 Lgalsl Lgi3 Lhfpl4 Lhpp Lias Liat1 Lig4
Lims1 Lims2 Lin37 Lin7c Lins1 Llgl1 Llph Lman1 Lman2l Lmln Lmnb2 Lmtk2 Lmtk3 Lonp1 Lpcat1 Lpcat2 Lpcat3 Lrcol1 Lrfn1 Lrguk Lrif1 Lrig2 Lrrc14 Lrrc27 Lrrc28
Lrrc49 Lrrc57 Lrrc59 Lrrc8b Lrrcc1 Lrriq1 Lrriq3 Lrwd1 Lsm10 Lsm12 Lsm2 Lsm5 Lsm7 Lsm8 Lss Ltbr Ltn1 LTO1 Ltv1 Luc7l Lyar Lynx1 Lypla2 Lyrm2 Lyrm4
Lyset Lysmd1 Lysmd4 Lzic M6pr Mab21l3 Macf1 Mad1l1 Mad2l1bp Maf Maf1 Mageb16 Magoh Magohb Majin Mak16 Mall Malsu1 Man2a2 Man2b1 Manbal Maoa Map2k6 Map3k8 Map9
Mapda Mapk1ip1 Mapk1ip1l Mapk8ip1 Mapk8ip3 Mapkap1 Mapkbp1 Mapre1 Mapre2 Marchf2 Marchf4 Marchf6 Marchf8 Mast1 Mast3 Mastl Mat2b Mbd5 Mbip Mbtps2 Mc1r Mc5r Mcat Mccc2 Mcee
Mcm10 Mcm3ap Mcoln1 Mcoln3 Mdc1 Mdh1b Mdm4 Mdp1 Meak7 Mecom Mecr Med10 Med15 Med17 Med18 Med19 Med27 Med28 Med30 Med4 Med6 Med8 Med9 Meis3 Mesd
Metap1d Mettl13 Mettl14 Mettl15 Mettl22 Mettl25b Mettl26 Mettl28 Mettl5 Mettl6 Mfap1a Mfap1b Mff Mfn2 Mfsd1 Mfsd11 Mgmt Mia3 Micos10 Micos13 Micu2 Mid1ip1 Mief1 Mier1 Miga2
Mindy1 Mindy4 Minpp1 Mipep Mis12 Mis18a Mitd1 Mitf Mkks Mkln1 Mkrn2 Mlh1 Mlh3 Mlkl Mlst8 Mmachc Mmadhc Mmgt1 Mms22l Mnat1 Moap1 Mob1a Mob2 Mocs1 Mog
Mon1b Morc2b Morc3 Morf4l1 Morn1 Morn4 Mospd3 Mpg Mphosph10 Mplkipl1 Mpp1 Mpp2 Mpv17 Mpv17l Mpz Mrc2 Mrgbp Mroh8 Mrpl1 Mrpl11 Mrpl13 Mrpl15 Mrpl16 Mrpl19 Mrpl2
Mrpl20 Mrpl21 Mrpl22 Mrpl28 Mrpl3 Mrpl30 Mrpl32 Mrpl33 Mrpl35 Mrpl39 Mrpl42 Mrpl44 Mrpl48 Mrpl52 Mrpl54 Mrpl58 Mrpl9 Mrps10 Mrps12 Mrps15 Mrps17 Mrps18a Mrps18b Mrps18c Mrps2
Mrps21 Mrps25 Mrps27 Mrps31 Mrps33 Mrps34 Mrps5 Mrps9 Mrrf Mrs2 Msh2 Msh4 Msl3l2 Msmo1 Mtarc2 Mtbp Mtcp1 Mterf4 Mtf2 Mtg1 Mthfd2l Mtif3 Mtln Mtmr1 Mtmr10
Mtmr14 Mtmr7 Mtmr9 Mto1 Mtor Mtpap Mtpn Mtus1 Mtx1 Mtx2 Mtx3 Mul1 Mutyh Mxd4 Mycl Mydgf Myef2 Myg1 Myh7b Myl6 Myo10 Myo1h Myo3b Myo6 Myrf
Myzap N4bp1 Naa11 Naa20 Naa35 Naa60 Nadk Nadsyn1 Naf1 Nagpa Napb Napepld Napg Nat10 Nav1 Naxe Nbas Nbdy Nbea Nbr1 Ncam1 Ncbp2 Ncbp2as2 Ncbp3 Ncoa5
Ncoa6 Ndel1 Ndrg1 Ndufa1 Ndufa10 Ndufa12 Ndufa2 Ndufa3 Ndufa7 Ndufa9 Ndufaf1 Ndufaf2 Ndufaf6 Ndufaf7 Ndufb10 Ndufb11 Ndufb6 Ndufb8 Ndufb9 Ndufc1 Ndufc2 Ndufs3 Ndufs4 Ndufs5 Ndufs6
Ndufs7 Ndufv1 Ndufv2 Ndufv3 Nedd1 Nedd4 Neil2 Nek11 Nek6 Nelfcd Nelfe Nemf Net1 Neu3 Nfatc2ip Nfia Nfkbiz Nfs1 Nfya Ngb Ngly1 Niban2 Nif3l1 Nifk Nipa2
Nipal4 Nipsnap3b Nisch Nkap Nkapl Nkiras1 Nktr Nlrx1 Nmbr Nmd3 Nme1 Nme5 Nmnat1 Noa1 Noc3l Noc4l Nol10 Nol11 Nol12 Nol6 Nol7 Nol8 Nolc1 Nom1 Nop10
Nop2 Nop53 Nop9 Nosip Nox4 Noxo1 Npc2 Npdc1 Npffr2 Nphp1 Npl Npm3 Nprl2 Nr1h2 Nras Nrg2 Nrm Nsdhl Nsfl1c Nsl1 Nsmaf Nsmce2 Nsmce3 Nsun2 Nsun6
Nsun7 Nt5c3 Nt5dc1 Nubp1 Nubpl Nucb1 Nucks1 Nudcd1 Nudt1 Nudt16 Nudt16l1 Nudt17 Nudt22 Nudt3 Nuf2 Nufip2 Nup107 Nup155 Nup188 Nup210l Nup214 Nup35 Nup37 Nup42 Nxf1
Nxt2 Oas1b Oas1c Oaz1 Obi1 Ociad1 Odc1 Odf2l Odr4 Ogdhl Ogt Opa1 Orc4 Orc6 Ormdl2 Ormdl3 Os9 Osbpl1a Osbpl6 Osbpl7 Osbpl9 Osgep Osgepl1 Ostm1 Otub1
Otud7b Ovca2 Oxct2b Oxr1 Oxsm P2rx3 P2rx7 P2ry2 P2ry6 Pabir1 Pabpc4 Pabpc6 Pacrgl Pafah1b1 Pafah1b2 Pafah2 Paip1 Pak6 Palld Pank4 Papolb Papolg Papss1 Paqr3 Pard3b
Park7 Parl Parp16 Parp2 Parp3 Parp4 Parpbp Pask Patj Patl2 Patz1 Pax5 Paxx Pbdc1 Pbk Pbx4 Pcbd2 Pcbp2 Pcdhga3 Pcdhga7 Pcdhgc3 Pcgf5 Pcid2 Pcm1 Pcnx2
Pcnx4 Pcolce Pcsk2 Pcx Pcyox1l Pdcd10 Pdcd11 Pdcd2 Pdcd2l Pdcd6ip Pdcl Pde11a Pdhx Pdia4 Pdia6 Pdp1 Pdpr Pdrg1 Pdss1 Pdzd11 Peds1 Penk Pepd Per1 Per3
Pex10 Pex11a Pex13 Pex16 Pex3 Pex7 Pfdn1 Pfdn5 Pfkfb2 Pfkfb4 Pfn3 Pgam5 Pgap3 Pgap4 Pgbd1 Pgm3 Pgs1 Phax Phf21a Phf24 Phf5a Phf7 Phip Phkg2 Phldb1
Phospho2 Phrf1 Phtf2 Phyhd1 Pias2 Piga Pigb Pigc Pigh Pigk Pigl Pigo Pigq Pigt Pigyl Pih1d1 Pik3c3 Pik3cb Pik3r4 Pin1 Pin4 Pink1 Pip4k2a Pip4k2c Pir
Pisd Pithd1 Pkd2l2 Pkdrej Pkig Pknox1 Pknox2 Pla2g2c Pla2g4e Plaat3 Plbd2 Plcg1 Pld1 Plek Plekhb2 Plekhg1 Plekhg4 Plekhm3 Plekho2 Plgrkt Plin2 Plpp6 Plpp7 Plrg1 Pls1
Plscr1 Pmm2 Pmpca Pmpcb Pnkd Pnldc1 Pnma1 Pnmt Pnpla6 Pnpt1 Pnrc1 Podxl2 Pofut2 Poglut1 Polb Pold1 Pold4 Poldip2 Pole4 Polq Polr1a Polr1b Polr1e Polr1h Polr1has
Polr2b Polr2c Polr2d Polr2e Polr2f Polr2g Polr2j Polr2k Polr2l Polr2m Polr3a Polr3b Polr3c Polr3d Polr3f Polrmt Pom121 Pomt1 Pon2 Pop4 Pop5 Popdc1 Por Pot1a Ppan
Ppfia1 Ppfibp1 Ppie Ppil2 Ppil3 Ppil4 Ppm1a Ppp1r10 Ppp1r11 Ppp1r16a Ppp1r1a Ppp1r21 Ppp1r3c Ppp1r7 Ppp1r8 Ppp1r9a Ppp2r2d Ppp4r2 Pprc1 Ppt1 Ppwd1 Prcp Prdm1 Prdm9 Prdx6
Preb Prelid3a Prex1 Prex2 Prim1 Prkaa1 Prkab1 Prkaca Prkag2 Prkar1b Prkrip1 Prmt5 Prmt9 Prn Prpf18 Prpf19 Prpf31 Prpf39 Prpf4b Prpsap2 Prr14l Prr23a1 Prrg1 Prrg2 Prrt3
Prss38 Prss48 Prx Prxl2b Psat1 Pskh1 Psma1 Psma2 Psma8 Psmb1 Psmb2 Psmb3 Psmb6 Psmb9 Psmc1 Psmc3 Psmd13 Psmd2 Psmd3 Psmd6 Psmd9 Psmf1 Psmg1 Pstk Pstpip1
Ptbp3 Ptcd2 Ptcd3 Ptdss2 Pten Ptk2b Ptp4a1 Ptpa Ptpn11 Ptpn14 Ptpn20 Ptpn21 Ptpn3 Ptpra Ptprm Pts Purb Pus10 Pus3 Pus7 Pvr Pwp1 Pwp2 Pwwp2a Pxk
Pym1 Pyroxd1 Qpctl Qrsl1 Qsox1 Qtman R3hcc1 R3hcc1l R3hdm2 R3hdm4 Rab11a Rab20 Rab2b Rab33b Rab36 Rab3gap1 Rab3il1 Rab4b Rabep2 Rabgap1 Rabgef1 Rabggtb Rabl2 Racgap1 Rad18
Rad51b Rad51d Rad54l2 Rad9a Ramacl Ranbp6 Rapgef1 Rapgef4 Rarg Rars1 Rasal1 Rasl10b Rasl11a Rasl2-9 Raver2 Rbbp5 Rbbp9 Rbis Rbm10 Rbm12b1 Rbm12b2 Rbm18 Rbm19 Rbm26 Rbm4
Rbm42 Rbm45 Rbm4b Rbm5 Rbm8a Rbsn Rdh13 Recql4 Rem1 Reps1 Rer1 Resf1 Retreg2 Rex1bd Rexo1 Rexo2 Rexo5 Rfc2 Rfc3 Rfc5 Rfk Rflnb Rft1 Rfxap Rgl2
Rgs14 Rgs9bp Rhbdd2 Rhbdd3 Rhbdl2 Rhd Rhobtb3 Ric8a Riiad1 Rimkla Ring1 Rint1 Riox2 Rit1 Rita1 Rmdn1 Rmdn3 Rmi2 Rnaseh1 Rnf111 Rnf113a2 Rnf115 Rnf123 Rnf14 Rnf141
Rnf166 Rnf167 Rnf17 Rnf215 Rnf216 Rnf220 Rnf25 Rnf26 Rnf38 Rnf6 Rnf7 Rnpc3 Rnps1 Rogdi Romo1 Ropn1l Rpap1 Rpap2 Rpap3 Rpgr Rpl15 Rpl18 Rpl22l1 Rpl23 Rpl24
Rpl29 Rpl31 Rpl32 Rpl35 Rpl39l Rpl41 Rpl6 Rpl9 Rpn1 Rpn2 Rpp14 Rpp30 Rprd2 Rps11 Rps13 Rps14 Rps15 Rps16 Rps19bp1 Rps23 Rps27l Rps28 Rps29 Rps3a1 Rps4x
Rps6ka4 Rps6kb2 Rps6kc1 Rpusd2 Rragb Rreb1 Rrm2b Rrn3 Rrp1 Rrp12 Rrp15 Rrp1b Rrp36 Rrp7a Rrp8 Rrp9 Rsl1 Rsl1d1 Rsl24d1 Rsph3b Rsph9 Rsrc1 Rsrc2 Rsu1 Rtca
Rtcb Rtel1 Rtn1 Rtn4ip1 Rubcn Rufy3 Rusc2 Rusf1 Ruvbl1 Rwdd2a Rwdd3 Rxylt1 S1pr1 Saal1 Sack1b Sae1 Samhd1 Sar1a Sar1b Sarnp Sart3 Satb1 Sbno2 Sc5d Scai
Scamp3 Scamp4 Scap Scarf1 Scfd1 Scfd2 Scg3 Scg5 Scmh1 Scml2 Scn2b Scnm1 Scp2 Scpep1 Scrib Sdad1 Sdc2 Sdcbp2 Sdf4 Sdhaf2 Sdhaf3 Sdhaf4 Sdhb Sdr42e1 Sec13
Sec22a Sec22b Sec23a Sec23ip Sec24a Sec24d Sec31a Sec61a2 Secisbp2 Selenof Selenoh Selenok Selenoo Selenos Sem1 Sema3c Sema4f Senp2 Senp3 Sepsecs Septin6 Septin9 Serac1 Sergef Serhl
Serinc2 Serpini1 Sesn1 Setd3 Setmar Sf3a3 Sf3b1 Sf3b3 Sf3b6 Sfpq Sft2d1 Sgcb Sgcd Sgf29 Sgk1 Sgms1 Sgo2 Sgsh Sgsm1 Sgsm2 Sgta Sh3bgrl Sh3bgrl2 Sh3bp2 Sh3yl1
Shank3 Sharpin Shcbp1 Shfl Shisa5 Shisa7 Shld1 Shpk Shprh Shq1 Shroom3 Sike1 Sin3b Siral2 Sirt2 Sirt3 Skic2 Skic8 Slc10a3 Slc12a6 Slc22a20 Slc22a5 Slc25a11 Slc25a16 Slc25a17
Slc25a26 Slc25a33 Slc26a11 Slc27a4 Slc2a12 Slc2a13 Slc30a2 Slc30a4 Slc30a5 Slc30a6 Slc30a9 Slc31a1 Slc35a2 Slc35b3 Slc35b4 Slc35f4 Slc35f6 Slc35g1 Slc36a1 Slc39a13 Slc39a6 Slc41a2 Slc43a3 Slc45a4 Slc48a1
Slc5a1 Slc60a2a Slc67a1 Slc67a2 Slc6a16 Slc6a19 Slc72a1 Slc7a7 Slc8b1 Slc9a1 Slc9a3 Slc9b1 Slf2 Slx4 Slx4ip Slx9 Smarcal1 Smarcc1 Smarcc2 Smarcd1 Smc2 Smc3 Smdt1 Smg5 Smg8
Smim11 Smim12 Smim17 Smim30 Smim33 Smim7 Smim8 Smn1 Smndc1 Smpd4 Smpdl3b Smu1 Smurf1 Smyd2 Smyd3 Snap23 Snapc2 Snapc3 Snapc5 Snapin Snip1 Snrk Snrnp40 Snrpb2 Snrpc
Snrpe Snrpg Snx1 Snx10 Snx12 Snx15 Snx19 Snx2 Snx8 Soat1 Sobp Socs6 Socs7 Sod2 Sohlh2 Sorbs2 Sord Sorl1 Spata17 Spata33 Spata6l Spata7 Spcs2 Spcs3 Spef1
Spef2 Spesp1 Spg11 Spg21 Sphk2 Spidr Spin4 Spopl Spout1 Sppl2b Spr Spry2 Spryd4 Spta1 Sptlc1 Sqle Sra1 Src Srd5a1 Srd5a3 Srebf1 Srfbp1 Srl Srp14 Srp19
Srp68 Srrd Srrm3 Srrt Srsf11 Srsf12 Srsf2 Ss18l2 Ssbp1 Ssbp4 Ssc4d Ssr2 Ssr4 Ssu72 St13 St3gal3 St6galnac2 St6galnac3 St7l Stambp Stard10 Stard3nl Stat5a Stau2 Stk16
Stk33 Stk36 Stk38l Stk4 Stoml1 Stoml2 Ston1 Stradb Strn4 Stx11 Stx18 Stx4a Stx7 Stx8 Stxbp1 Stxbp3 Sub1 Sucla2 Suclg1 Sufu Sult6b1 Sumf1 Sumf2 Supt16 Supt6
Supv3l1 Svil Svip Swsap1 Syap1 Sycp3 Syf2 Syne3 Synm Synpo2 Syp Sys1 Szt2 Tab3 Taco1 Tada1 Taf1 Taf10 Taf11 Taf13 Taf1b Taf3 Taf5l Taf6 Taf7
Taf8 Tal1 Tamm41 Tanc1 Tango2 Tango6 Taok3 Tarbp2 Tars2 Tatdn1 Tatdn3 Tbc1d13 Tbc1d14 Tbc1d15 Tbc1d19 Tbc1d22b Tbc1d23 Tbc1d7 Tbc1d9b Tbck Tbk1 Tbl3 Tbp Tceanc Tcf24
Tcf4 Tchp Tcn2 Tcte2 Tctn1 Tdp2 Tdrd1 Tdrd12 Tecpr2 Tekt2 Tektl1 Telo2 Tep1 Terb2 Terf1 Tesk2 Tesmin Tex14 Tfam Tfpt Tfrc Tgds Tgfbr1 Tgfbrap1 Thg1l
Thnsl1 Thoc2 Thoc3 Thoc6 Thop1 Thsd4 Thumpd2 Thyn1 Tia1 Tial1 Tigar Tigd2 Timcc Timm21 Timm44 Timm50 Timm8a1 Timm9 Tinf2 Tle5 Tlr3 Tm2d1 Tm2d3 Tm7sf3 Tm9sf3
Tma16 Tmbim4 Tmcc1 Tmcc2 Tmco1 Tmed10 Tmed2 Tmed3 Tmed7 Tmem101 Tmem115 Tmem123 Tmem126b Tmem128 Tmem132a Tmem132c Tmem135 Tmem144 Tmem147 Tmem14a Tmem158 Tmem168 Tmem177 Tmem183a Tmem184b
Tmem184c Tmem186 Tmem19 Tmem201 Tmem205 Tmem217 Tmem219 Tmem223 Tmem230 Tmem234 Tmem242 Tmem248 Tmem260 Tmem35b Tmem38a Tmem38b Tmem39a Tmem41a Tmem60 Tmem67 Tmem69 Tmem79 Tmem9b Tmprss12 Tmprss3
Tmt1a Tmx1 Tmx2 Tmx4 Tnfaip3 Tnfrsf12a Tnfrsf14 Tnfrsf1a Tnfrsf9 Tnks2 Tnrc18 Tnrc6a Toe1 Tomm22 Tomm40l Tomm6 Tomm7 Tomm70a Top3b Top6bl Topaz1 Topbp1 Tor1a Tor1aip2 Tor1b
Tox4 Tpbg Tpcn1 Tpgs1 Tpi1 Tpmt Tpp1 Tpr Tra2a Traf2 Traf6 Traf7 Trak2 Tram2 Trap1 Trappc10 Trappc12 Trappc14 Trappc6b Trappc8 Trdmt1 Triap1 Trib2 Trim12c Trim3
Trim30b Trim56 Trim7 Triml2 Trip4 Trir Trit1 Trmo Trmt1 Trmt10b Trmt10c Trmt44 Trmu Trnt1 Trp53bp1 Trp53rka Trp53rkb Trpc4ap Trpm5 Trpm7 Trpt1 Trpv4 Trub1 Tsen15 Tsen2
Tsfm Tsn Tspan15 Tspan33 Tspan4 Tsr2 Tssk6 Tstd3 Ttc16 Ttc21a Ttc27 Ttc39a Ttc39c Ttc4 Ttc8 Ttc9b Ttl Ttll13 Ttll4 Ttpal Ttyh3 Tuba1c Tube1 Tubgcp2 Tubgcp4
Tubgcp5 Tubgcp6 Tufm Tulp1 Tulp4 Tusc2 Tut1 Tvp23b Twf1 Txn2 Txndc12 Txndc5 Uap1l1 Uba2 Uba3 Uba7 Ubac1 Ubap1 Ube2e1 Ube2g1 Ube2g2 Ube2j2 Ube2w Ube3b Ube4a
Ubiad1 Ubl4a Ubl7 Ubox5 Ubr3 Ubr4 Ubr7 Ubxn1 Ubxn10 Ubxn11 Ubxn6 Ufd1 Ufl1 Ufm1 Ugdh Uggt1 Ugt8a Uhmk1 Ulbp1 Umps Unc13b Unc5c Upf3b Uqcc2 Uqcc3
Uqcc4 Uqcc5 Uqcc6 Uqcr10 Uqcr11 Uqcrc1 Uqcrfs1 Uqcrq Urb1 Urb2 Uso1 Usp14 Usp20 Usp21 Usp30 Usp35 Usp39 Usp4 Usp45 Usp49 Uspl1 Utp11 Utp14b Utp20 Utp23
Utp25 Uty Uvssa Uxs1 Uxt Vamp1 Vamp3 Vezt Vgll4 Vhl Virma Vma12 Vma21 Vmn1r4 Vpreb1a Vps11 Vps18 Vps25 Vps26a Vps33a Vps33b Vps35 Vps35l Vps37b Vps39
Vps41 Vps45 Vps50 Vrk2 Vta1 Vwa3b Vwa5b1 Vwa8 Vwf Wars1 Was Wasf1 Washc1 Washc2 Washc3 Washc5 Wbp2 Wdfy1 Wdfy3 Wdr11 Wdr13 Wdr24 Wdr25 Wdr3 Wdr31
Wdr36 Wdr38 Wdr4 Wdr54 Wdr55 Wdr7 Wdr70 Wdr74 Wdr76 Wdr77 Wdr81 Wdr90 Wdr91 Wdr93 Wdsub1 Wfdc2 Wfdc3 Whr1 Whrn Wnt4 Wrap73 Wwp1 Xkr7 Xpnpep3 Xpo1
Xpr1 Xrcc2 Xrcc6 Xrra1 Xxylt1 Ydjc Yeats4 Yes1 Yipf2 Yipf4 Yipf5 Yipf6 Yju2 Yju2b Ylpm1 Yme1l1 Ypel1 Ythdf1 Ywhab Ywhaq Yy2 Zbed6 Zbtb17 Zbtb26 Zbtb33
Zbtb48 Zbtb49 Zbtb6 Zc2hc1a Zc3h11a Zc3h13 Zc3h14 Zc3h15 Zc3h4 Zc3h6 Zc3hav1l Zc3hc1 Zcchc10 Zcchc14 Zcchc17 Zcchc4 Zdhhc13 Zdhhc18 Zdhhc3 Zdhhc4 Zer1 Zfand1 Zfand2a Zfand6 Zfhx2
Zfp1005 Zfp105 Zfp106 Zfp11 Zfp111 Zfp128 Zfp13 Zfp157 Zfp160 Zfp169 Zfp174 Zfp182 Zfp184 Zfp202 Zfp213 Zfp229 Zfp248 Zfp251 Zfp263 Zfp287 Zfp292 Zfp316 Zfp322a Zfp326 Zfp329
Zfp334 Zfp345 Zfp346 Zfp35 Zfp365 Zfp367 Zfp414 Zfp422 Zfp426 Zfp442 Zfp455 Zfp457 Zfp458 Zfp462 Zfp472 Zfp511 Zfp532 Zfp551 Zfp560 Zfp563 Zfp58 Zfp580 Zfp593 Zfp597 Zfp606
Zfp619 Zfp623 Zfp628 Zfp65 Zfp661 Zfp668 Zfp68 Zfp688 Zfp707 Zfp712 Zfp729a Zfp738 Zfp747 Zfp747l1 Zfp759 Zfp760 Zfp770 Zfp788 Zfp799 Zfp81 Zfp811 Zfp846 Zfp850 Zfp866 Zfp87
Zfp879 Zfp93 Zfp935 Zfp938 Zfp940 Zfp942 Zfp947 Zfp953 Zfp958 Zfp972 Zfp974 Zfp975 Zfp976 Zfp977 Zfp982 Zfp985 Zfp988 Zfp994 Zfp998 Zfpl1 Zfr2 Zfyve26 Zfyve27 Zgrf1 Zhx1
Zkscan1 Zkscan14 Zkscan3 Zkscan8 Zmat1 Zmat5 Zmpste24 Zmym1 Zmym2 Zmym5 Zmynd8 Zng1 Znhit6 Zpr1 Zscan12 Zscan21 Zscan22 Zscan26 Zscan29 Zup1 Zwilch
